# fungal-type cell wall beta-glucan metabolic process

Organism: Saccharomyces cerevisiae S288C
Source: Gene Ontology annotations
Aspect: biological process
Evidence codes: IBA biological aspect of ancestor

The chemical reactions and pathways involving beta-glucans, compounds composed of glucose residues linked by beta-D-glucosidic bonds, found in the walls of fungal cells.

Genes annotated directly: involved in, IBA (4):
EXG1 EXG2 MRX18 SPR1

Further genes annotated to more specific terms (12):
CWH41 GAS1 GAS2 GAS3 GAS4 GAS5 GTB1 KAR2 KRE5 PBR1 ROT2 SMI1

Identifier: GO:0070879
Synonyms: fungal-type cell wall beta-glucan metabolism
Parent terms: is a cell wall beta-glucan metabolic process; is a fungal-type cell wall polysaccharide metabolic process; part of fungal-type cell wall biogenesis
Child terms with annotated genes: fungal-type cell wall beta-glucan biosynthetic process (12); fungal-type cell wall (1->3)-beta-D-glucan metabolic process (6)
